# GO0042581 specific granule

Organism: Mus musculus
Source: miEAA, miRWalk GO mature

microRNAs (2):
- mmu-let-7b-5p
- mmu-miR-15a-5p
